Disease: vasculitis
Species: Xenopus tropicalis
Database: Alliance of Genome Resources disease annotations
Description: A vascular disease that is characterized by inflammation of the blood vessels.
Identifier: DOID:865
Synonyms: Angiitides; Angiitis; Vasculitides
Parent terms: is a vascular disease
Child terms with annotated genes: Cogan syndrome (2); retinal vasculitis (7); thromboangiitis obliterans (35); Behcet's disease (72); Kawasaki disease (46); central nervous system vasculitis (57); phlebitis (2); Arteritis (66); Systemic Vasculitis (19); hypersensitivity vasculitis (10)
Evidence codes: IEA electronic annotation

Associated genes (13):
- aicda (activation-induced cytidine deaminase): marker via orthology, IEA based on AICDA (Hsa)
- cast (calpastatin): implicated via orthology, IEA based on CAST (Hsa)
- csf3 (colony stimulating factor 3): implicated via orthology, IEA based on CSF3 (Hsa)
- epx (eosinophil peroxidase): implicated via orthology, IEA based on MPO (Hsa)
- hck (HCK proto-oncogene, Src family tyrosine kinase): implicated via orthology, IEA based on HCK (Hsa)
- il10 (interleukin 10): marker via orthology, IEA based on IL10 (Hsa)
- il18 (interleukin 18 gene 1): implicated via orthology, IEA based on Il18 (Rno)
- LOC100496716 (interleukin-18): implicated via orthology, IEA based on Il18 (Rno)
- lyn (LYN proto-oncogene, Src family tyrosine kinase): implicated via orthology, IEA based on LYN (Hsa)
- mpo (myeloperoxidase): implicated via orthology, IEA based on MPO (Hsa)
- nos3 (nitric oxide synthase 3): implicated via orthology, IEA based on NOS3 (Hsa)
- serpina3 (serpin peptidase inhibitor, clade A (alpha-1 antiproteinase, antitrypsin), member 3): implicated via orthology, IEA based on SERPINA3 (Hsa)
- tbk1 (TANK binding kinase 1): implicated via orthology, IEA based on TBK1 (Hsa)

Further genes annotated to more specific terms (160):
ace, ada2, adipoq, agt, apcs.2, apcs.3, azgp1 (provisional), btn2a1, btnl8, cat, cat.2, cat.3, ccr2, cd36, cd36l, cd40, cd40lg, cd86, cfb, clu, cpb2, crh, crh.2, crhr1.2, crp.1,
crp.2, ctla4, cyp1a1, dhcr7, dll1, dscaml1, edn1, eln1, f5, fas, fcgr1, fcrla, fcrlb, fgf2, fut1, fut2, gdnf, gfra1, hmgb1, hmox1, hsp70, hspa1b, hspa1l, ifng, igf1,
ikbkg, il1b, il21r, il6, irf8, itga2, itgad, jag1, kdrl, kng1, LOC100485074, LOC100485233, LOC100485927, LOC100487812, LOC100489735, LOC100490728, LOC100491214, LOC100494132, LOC100494460, LOC100494525, LOC100494743, LOC100494903, LOC100495215, LOC100495695, LOC100495918,
LOC100496798, LOC100496876, LOC100497039, LOC100497195, LOC100497569, LOC100497748, LOC101731430, LOC101731445, LOC101733331, LOC101733514, LOC101733573, LOC101733623, LOC101734387, LOC101735096, LOC105945166, LOC105946938, LOC116406858, LOC116406860, LOC116407803, mbl2, mfge8, mhc1-uaa, mhc1-uba1.2, mhc1-uba12, mhc1-uba13,
mhc1-uba13.2, mhc1-uba13.3, mhc1-uba13.4, mhc1-uba13.5, mhc1-uba14, mhc1-uba15, mhc1-uba16, mhc1-uba16.2, mhc1-uba16.3, mhc1-uba16.4, mhc1-uba2, mhc1-uba2.2, mhc1-uba4, mhc1-uba5, mhc1-uba6, mhc1-uba7.2, mhc1-uba7.3, mhc1-uba7.4, mhc1-uba7.5, mhc1-uba7.6, mhc1-uca, mhc1-uda, mhc2-daa, mhc2-dab, mhc2-dma,
mhc2-dmb, mlx, mmp2, mmp9.2, mr1l, plat, pon2, proz, ptpn22, sell, selp, serpine1, slc11a1, sod1, stat3, stat3.2, stat4, tgfb1, tgfbi, thbd, timp1, tlr2, tlr3, tnf, tnfrsf1a,
ucn, vcam1, vdr, vegfa, vegfb, vim, vtn, vwf, XB22062350, XB5960289
